inner ear receptor cell development
Mus musculus, Gene Ontology annotations

The process whose specific outcome is the progression of an inner ear receptor cell over time, from its formation to the mature structure. Cell development does not include the steps involved in committing a cell to a specific fate.

Identifier: GO:0060119
Synonyms: inner ear hair cell development
Parent terms: is a neuron development; part of inner ear receptor cell differentiation
Child terms with annotated genes: auditory receptor cell development (38); vestibular receptor cell development (3); inner ear receptor cell stereocilium organization (52)
Aspect: biological process
Evidence codes: IGI genetic interaction; IMP mutant phenotype

Genes annotated directly (10):
- Atp8b1 (ATPase, class I, type 8B, member 1): involved in, IMP PMID:19478059
- Dicer1 (dicer 1, ribonuclease type III): acts upstream of or within, IMP PMID:19416898
- Fzd2 (frizzled class receptor 2): acts upstream of or within, IGI with Vangl2 (occurs in organ of Corti) PMID:20940229
- Gabra5 (gamma-aminobutyric acid type A receptor subunit alpha 5): involved in, IMP PMID:17021187
- Gabrb2 (gamma-aminobutyric acid type A receptor subunit beta 2): involved in, IMP PMID:17021187
- Gabrb3 (GABRB3, gamma-aminobutyric acid type A receptor subunit beta 3): involved in, IMP PMID:17021187
- Grxcr1 (glutaredoxin, cysteine rich 1): involved in, IMP PMID:11276175
- Naglu (alpha-N-acetylglucosaminidase (Sanfilippo disease IIIB)): acts upstream of or within, IMP (occurs in organ of Corti) PMID:17712420
- Tshr (thyroid stimulating hormone receptor): acts upstream of or within, IMP PMID:10575115
- Vangl2 (VANGL planar cell polarity 2): acts upstream of or within, IGI with Fzd2 (occurs in organ of Corti) PMID:20940229

Further genes annotated to more specific terms (61):
- Ush1g (USH1 protein network component sans)
- Myo3a (myosin IIIA)
- Lhfpl5 (lipoma HMGIC fusion partner-like 5)
- Grxcr2 (glutaredoxin, cysteine rich 2)
- Ush1c (USH1 protein network component harmonin)
- Adgrv1 (adhesion G protein-coupled receptor V1)
- Minar2 (membrane integral NOTCH2 associated receptor 2)
- Kcnq1 (potassium voltage-gated channel, subfamily Q, member 1)
- Otogl (otogelin-like)
- Ptprq (protein tyrosine phosphatase receptor type Q)
- Rest (RE1-silencing transcription factor)
- Ift88 (intraflagellar transport 88)
- Myo3b (myosin IIIB)
- Alms1 (ALMS1, centrosome and basal body associated)
- Whrn (whirlin)
- Ttc8 (tetratricopeptide repeat domain 8)
- Myo7a (myosin VIIA)
- Fgfr1 (fibroblast growth factor receptor 1)
- Ift20 (intraflagellar transport 20)
- Sdc4 (syndecan 4)
- Trip11 (thyroid hormone receptor interactor 11)
- Fat4 (FAT atypical cadherin 4)
- Alg10 (ALG10 alpha-1,2-glucosyltransferase)
- Kif3a (kinesin family member 3A)
- Mks1 (MKS transition zone complex subunit 1)
- Ripor2 (RHO family interacting cell polarization regulator 2)
- Elmod3 (ELMO/CED-12 domain containing 3)
- Tomt (transmembrane O-methyltransferase)
- Pdzd7 (PDZ domain containing 7)
- Sec24b (SEC24 homolog B, COPII coat complex component)
- Tprn (taperin)
- Nherf1 (NHERF family PDZ scaffold protein 1)
- Tmc1 (transmembrane channel-like gene family 1)
- Pafah1b1 (platelet-activating factor acetylhydrolase, isoform 1b, subunit 1)
- Wdpcp (WD repeat containing planar cell polarity effector)
- Hey1 (hairy/enhancer-of-split related with YRPW motif 1)
- Scrib (scribbled planar cell polarity)
- Ankrd24 (ankyrin repeat domain 24)
- Triobp (TRIO and F-actin binding protein)
- Slitrk6 (SLIT and NTRK-like family, member 6)
- Tecta (tectorin alpha)
- Ift27 (intraflagellar transport 27)
- Otog (otogelin)
- Clrn2 (clarin 2)
- Hes5 (hes family bHLH transcription factor 5)
- Clrn1 (clarin 1)
- Rac1 (Rac family small GTPase 1)
- Clic5 (chloride intracellular channel 5)
- Atp2b2 (ATPase, Ca++ transporting, plasma membrane 2)
- Sod1 (superoxide dismutase 1, soluble)
- Mir96 (microRNA 96)
- Strc (stereocilin)
- Cdh23 (cadherin related 23 (otocadherin))
- Hes1 (hes family bHLH transcription factor 1)
- Pcdh15 (protocadherin 15)
- Cthrc1 (collagen triple helix repeat containing 1)
- Cecr2 (CECR2, histone acetyl-lysine reader)
- Pjvk (pejvakin)
- Slc4a7 (solute carrier family 4, sodium bicarbonate cotransporter, member 7)
- Tsku (tsukushi, small leucine rich proteoglycan)
- Pls1 (plastin 1 (I-isoform))
